chrX 155317206 155344293
Rattus norvegicus, miEAA, miRBase Cluster precursor

microRNAs (4):
rno-mir-201 rno-mir-3585 rno-mir-509 rno-mir-547
